Organism: Mus musculus
Source: ChIP-Atlas target genes
Method: ChIP-seq peaks within 5 kb of the transcription start site, averaged over public experiments; at most 1,000 genes are listed

Genes ranked by mean peak score (1000):
S100a14, Tmem210, Lrrc26, Usp31, Tcstv3, Ech1, Tob2, Kmt2a, Rangap1, Usp12, Prph, Trmt1l, Swt1, Lrrc1, Osbpl2, Ncoa3, Ttc13, Arv1, Zfp654, Cggbp1, Btbd8, Txnrd2, Comt, Ahctf1, Ass1,
Rin1, Ppp2r5b, Rwdd1, Hsp90ab1, Apba1, Rsrc2, Kntc1, Ccnl1, Rc3h1, Ccsap, Lamb2, Zfp438, Gale, Thpo, Ppp1r10, Mrps18b, Pdp1, Erlin2, Add1, Bmper, Syncrip, Serinc1, Matcap1, Gatad2a, Prox2,
Lmnb1, Slc35e4, Mrpl19, Washc5, Nsmce2, Nde1, Myo1c, Marf1, Immt, Atl2, Nptxr, Pramel12, Mfn2, Urod, Hectd3, Uhrf1, Arrdc5, Lnpep, Sowahc, Septin10, Anapc11, Alyref, Shoc2, Bbip1, Ifrd2,
Hspe1, Hspd1, Slc29a3, Aktip, Heatr5a, Pafah2, Rrp8, Ilk, Tcf3, Sde2, Smpd4, Anxa5, 1810062G17Rik, Fbxw8, Fer, Bud13, Slc25a23, Crb3, Csnk2a1, Zfp28, Uck2, Ldlrap1, Nectin3, Cfl1, Fdxacb1,
Cfap68, Dync1i2, Zfp821, Ist1, Tpt1, Crbn, Mbd2, Vapa, Cldn34d, Dst, Serinc3, Stmp1, S100a3, S100a2, Serpinb6a, Ripk1, Atg9b, Abcb8, Sart3, Psap, Iscu, Crocc, Adss, Ppat, Paics,
Dok4, Med26, Rbm38, Emp1, BC005537, Hexim2, Fbxl18, Slc12a7, Nras, Riok1, Cage1, Tiam2, Neil3, Lgals2, Abtb1, Nme1, Slc44a2, Ubxn1, Eps15, Ppp1r18, Nrm, Myo10, Aacs, Tmem123, Tra2b,
Sft2d1, Hey2, Nip7, Cog8, Ccdc61, Zfp142, Bcs1l, Dscc1, S100a6, S100a5, Plec, Sh3glb1, Klf11, Sh3gl1, Chaf1a, Ddx42, Ccdc47, Txndc17, 4933427D14Rik, Myh9, Inppl1, Gpd1l, Zfp688, Fam8a1, Birc5,
Ube2o, Lrrfip1, Pim1, Wrn, Purg, Garin1b, Itsn1, Cryzl1, Coq10b, Osbpl9, Micu2, H4c18, H2bc24, H2bc23, H2ac24, H2ac23, Csrp2, Ccnf, Ablim1, Zbtb7a, Slain2, Ube2d1, Rcan1, Tbcd, Brox,
Aida, Tbc1d10c, Ppp1ca, Angel1, Sptan1, Ap5z1, Pcgf5, Prkag1, Frs2, Lonp2, Srebf2, Slc15a4, Kif16b, Gpr84, Ncapg, Far1, Cdkl2, Otud1, Tmem245, Tubb2a, H4c17, S100a4, Pias4, Pdlim1, Zfand2a,
Slc3a2, Hps6, Cebpg, Armh3, Pisd, Pak1ip1, Itgb1, Actb, Vgll4, Ikzf5, Acadsb, Wasf2, Hnrnpa1, Cpped1, Cbx5, Hps3, Arfgap3, Foxn2, Mthfd1l, Kdm6b, Glipr2, Zfp41, Tradd, Hsf4, Fbxl8,
Tonsl, Rela, Slc7a1, Fbxl3, Prkab2, Pkm, Cyfip1, Smarcd1, Med11, Ubash3b, Soat2, Igfbp6, Arid3b, Hycc1, Nrbp2, Gan, Vim, Elmo2, Ankrd1, Ankrd10, N4bp2l2, Ddx20, Unc50, Coa5, Fstl1,
Mtmr14, Adh5, Mllt10, Taf8, Mgat1, Ccnd3, Calcoco1, Kif15, 1110059G10Rik, Zfp560, Ywhaz, Csnk1g2, Col6a2, Mpzl1, Bcr, Pald1, Srp19, Nfatc4, Cyrib, Acot7, Zfp707, Ift46, Arcn1, Hnrnpf, Parp4,
Cpap, Foxo3, Rbx1, Prodh, Cbl, Osbpl3, Ebna1bp2, Cfap57, Tmem167b, Tuft1, Limk2, Avpi1, Por, Ifi204, Apbb2, Prss22, Myof, Colgalt1, Larp4, Gpt2, Efna5, Lrrk2, Pole4, Polr2e, Spata6,
Trim27, Ppp1r14b, Plcb3, Otulinl, Fkbp2, Wipf2, Rnf14, Kctd9, Cdca2, H4c2, H4c1, H3c1, H1f1, Tpd52l2, Ctxn2, Abhd16b, H2-DMa, Brd2, Ppp1cb, Gtpbp2, Cdt1, Ccn1, Ahnak, Ncam1, Trip13,
Brd9, Tcf19, Gsn, E4f1, Cchcr1, Wdr20, 1700067K01Rik, Rhebl1, Col6a1, Urb1, Prmt2, Mfap3l, Mob3a, Izumo4, Kif1b, Zbtb37, Iqgap1, Dohh, Gnai3, Ubiad1, Ndrg1, Mtor, Hnrnpd, Parp6, Osbpl1a,
Ube2z, Fmnl3, Rap2b, Klf16, Zc2hc1a, Fzd2, Zfp53, Chmp3, Tma16, Stxbp3, Selenoo, Txndc11, Pofut2, Nipal1, Cnga1, Siva1, Nfkbiz, Nr4a2, Cd82, Mycn, Gsg1, Calm1, Them4, Cfap91, Cox17,
Wbp1l, Socs2, Hmgcs1, Cdk1, Hapstr1, Mgst3, Cpt2, Trmt2a, Sntb2, Ranbp1, Rab33b, Edc3, Cops4, Yars1, S100pbp, Pcnp, Ubtd1, Mms19, Dnph1, Arl2, Thoc1, Nagk, Iba57, Bcap31, Abcd1,
Phf12, Tyk2, Sp4, Large1, Tuba1a, Prrc1, Comp, Stard4, Plekhh3, Cntnap1, Ccr10, Cc2d1a, Brme1, Tcf4, Rad9a, Ogfod2, Ccdc88a, Arl6ip4, Acot9, Zfp367, Palld, Tbrg4, Adcy9, Seh1l, Med20,
Gm20517, Cep250, Bysl, Notch2, Vwa5a, Phf23, Gabarap, Abca7, Ppp3cb, Pou2f2, Clpx, Zfp677, Zfp622, Uqcc3, Lbhd1, Fbrsl1, Cdc42bpb, Gins1, Xpnpep3, St13, Rnf38, Mindy2, Lrfn4, Slc30a1, Ect2,
Rwdd3, Gnai2, Cers5, Rpp40, Pgbd5, Nptn, Efemp2, St3gal2, Lrr1, Ddhd2, Tiprl, Marcks, Cdc25a, Rbfox2, Gpx1, Plxnd1, Lmna, Catsperq, Slc52a2, Fbxl6, Clip1, Scrib, Dtd1, Zcchc2, Pdss1,
Snx25, Slc25a25, Naif1, Unkl, Percc1, BC003965, Stk40, Pim3, Usp44, Bbln, Ckap4, Znhit6, Ttc4, Map1lc3b, Washc1, Utp15, Gnb2, Camsap1, Ankra2, Rab7b, Ciao2b, Tagln2, Pimreg, Ncbp2, H3c15,
H3c14, H2ac19, H2ac18, Aipl1, Ncbp2as2, Sars1, Pdia6, Nup205, Kbtbd2, Dlx2, Wdr53, Uaca, Fbxo45, Pnpla8, Plau, Fam111a, Cstb, Ube4a, Anln, Matcap2, Nup62, Il4i1b, Il31ra, Atf5, Nuf2,
Gng8, Tmem230, Syt7, Pcna, Cmss1, Tubb6, Dbnl, Rpl3l, Otud7b, Msrb1, Mapk8ip3, Hacd2, Mthfr, Clcn6, Twsg1, Tmem65, Glis1, Ttc7, Tmem192, Ywhab, Tmem184c, Tecpr1, Fdft1, Agpat2, Mrpl1,
Krt80, Zfp605, Tmem134, Gtpbp6, Aip, Susd6, Baz1b, Sorbs3, Dennd4c, Nfkbia, Pwwp3a, Klf3, Mex3b, Supt4a, Serinc4, Hypk, Fam237b, Zfp106, Tuba1c, Tgfbr3l, Taf12, Snapc2, Snap23, Irx3, Psen2,
Cdc42ep1, Jund, Iqcn, S100a10, Hadhb, Hadha, Snx3, Oxct1, Mrnip, Mphosph6, Gm2237, Slc25a38, Raph1, Gpr19, Eva1c, Cap1, Mzt2, Eif1, Zfat, Wbp2, Spryd3, Faap100, Zfp62, Xpc, Pcnx4,
Metap1, Lsm3, Birc6, Pip4k2b, Mmut, Cenpq, Afg1l, Uba1, Sec22c, Nup107, Fez2, Cyb5a, Cd151, Vps26c, Sertad2, Ppp1ccb, Ppp1cc, Pcbp2, Morc3, Ddx59, Cenpw, Triobp, Mien1, Lsm14b, Kpna1,
Slc35e1, Ptx3, Phldb1, Actr2, Tjp3, Sumf2, Sirt7, Optn, Senp5, Espn, Usp2, Lgals3, Gcc1, Atl3, Arf5, Loxl3, Dok1, Homer3, Cfap20, Uvssa, Tmem50a, Smarcb1, Eml1, Vps29, Rad9b,
Timeless, Slc17a5, Tmem120b, Rdx, Has1, Gm14325, Kctd5, Selenoi, Pomp, Fbxo5, Arf2, Slc25a29, Scarf2, Msln, Micu1, Ablim3, Rora, Rars1, Arid3a, Rps8, Slc66a3, Nab2, Trim25, Secisbp2l, Mocs1,
Katnbl1, Trrap, Plag1, Pcgf3, Hk2, Hexa, Heatr6, Clpb, Slc12a9, Rhobtb1, Limd1, A930033H14Rik, Rps19bp1, Psph, Cnep1r1, Cct6a, Skic3, Nbas, Exoc6b, Cavin1, Arsk, Rpl36al, Nedd1, Mgat2, Cdk10,
Atf7, Ier2, Golga3, Kpnb1, Cpd, Actn1, Sf3b2, Gal3st3, Tut7, Pacs1, Klhl20, Nup160, Klhl18, Kif9, Gtf2f2, Ctdsp2, Acbd5, Sinhcaf, Ppp2ca, Nub1, Flrt2, Tspan14, Rps20, Ing5, Dtymk,
Ydjc, Tmem175, Stk11ip, Gak, Ccdc116, Wiz, Sema3c, Pcyox1l, Adprh, Sec13, Ost4, Bard1, Sdc4, Gm3636, Eif4ebp1, Gnb1, Tyw1, Sbds, Pcnx1, Nckap1, Kyat3, Azin1, Serhl, P2rx4, Mybl2,
Lrrc8e, Zfp408, Arhgap1, Acbd3, Sugp2, Sh2b3, Cetn3, Armc6, Zbtb49, Stmn1, Lyar, Zfp971, Trim7, Pspn, Psmd7, Alkbh7, Pabpc4, Nup133, Rnaset2b, Mtmr12, Uap1, Pgrmc1, Opn3, Chml, Trmt1,
Nacc1, Spata18, Sgcb, Pck2, Mrgbp, Zc3h10, Rpl41, Rp9, N4bp2, Msl2, Ccnt2, Rpl8, Commd5, Zc3hav1, Gba1, Carm1, Spata1, Son, Rxylt1, Gng5, Gm36712, Gart, Yeats4, Trappc9, Tbc1d13,
Spsb4, Cnot1, Timmdc1, Rab11a, Fam20b, Hspa2, Atp6v1g1, Tmpo, Vps51, Tpm3, Catsperh, Sspn, Hk1, 9430038I01Rik, Trappc10, Irs2, Bcl10, Anxa11, Efnb2, Tspan15, Trappc3l, Synj1, Rfng, Nemf, Gps1,
Foxl1, Zfp558, Plekhg2, Mbd3l1, Tmem248, Bsg, Wnt10b, Spa17, Siae, Pkn3, Fam110c, Dctn1, Cluh, Rgp1, Prelid2, Myc, Gba2, B3glct, Tmem120a, Fignl1, Atic, Wdr17, Urb2, Taf5l, Sun1,
Os9, Aldh9a1, Ppp1r16a, Pih1d1, Foxh1, Dock8, Aldh16a1, 9930111J21Rik2, 9930111J21Rik1, D2hgdh, Fam89b, Eif4b, Ehbp1l1, Bet1, Czib, Ube2g1, Tmem161b, Rtn4, Dnaja1, Zfp703, Vamp3, Dpp7, Ugdh, Tprkb, Tfb2m,
Sppl2b, Nat8f1, Lsm7, Cnst, Inka1, Gm4724, Gm2026, Gm2007, Gm14434, Gm14430, Gm14308, Gli1, Fbxo31, Col1a2, Pacsin2, F11r, Tnfaip8l1, Mlx, Hsd17b1, F3, Coasy, Ssna1, Sox12, Plin3, Cdc37l1,
Cbfb, Anapc2, Fcgr3, Eif2b5, Tcte3, Otud4, Nradd, Dynlt2a2, Dynlt2a3, Ermard, Sgms1, Slc75a1, Riok2, Nop53, Isyna1, D5Ertd579e, Atad2, Zfp639, Khdrbs1, Ing2, Flna, Dhx35, Ctnnbip1, Gins2, Plscr1,
Oasl1, Mettl8, Dcaf17, Tet1, Tpra1, Tmem237, Pxmp2, Pole, Mcm2, Fbxl2, Faap20, E2f1, Gm14326, Nudt1, Lrrc42, Ift25, Ly6a, Kbtbd7, Gm14137, Cmip, Myadm, Ranbp2, Stard3nl, Usp20, Tpmt,
Srd5a3, Rnf149, Rbm22, Pigk, Mtf2, Mafk, Kdm1b, Hipk3, Fosl1, BC005624, Prickle4, Gipc1, Frs3, Rsph3b, Pcolce2, Lrp11, Hivep1, Oser1, Chst12, Tsga10, Otub1, Jrkl, Ccdc82, Zfyve1, Tsen15

Factor: Klf3 (Kruppel-like transcription factor 3 (basic))
